Adherens junctions interactions
Rattus norvegicus, Reactome, Enrichment Map gene sets

Identifier: 10185503
Note: members projected from human orthologs

Genes (144):
- Adam19 (ADAM metallopeptidase domain 19)
- Adam33 (ADAM metallopeptidase domain 33)
- Adrm1 (ADRM1 26S proteasome ubiquitin receptor)
- Afdn (afadin, adherens junction formation factor)
- Amot (angiomotin)
- Ang2 (angiogenin, ribonuclease A family, member 2)
- Angptl4 (angiopoietin-like 4)
- Arhgap32 (Rho GTPase activating protein 32)
- Banp (Btg3 associated nuclear protein)
- Cadm1 (cell adhesion molecule 1)
- Cadm2 (cell adhesion molecule 2)
- Cadm3 (cell adhesion molecule 3)
- Canx (calnexin)
- Cbll1 (Cbl proto-oncogene like 1)
- Cdh1 (cadherin 1)
- Cdh10 (cadherin 10)
- Cdh11 (cadherin 11)
- Cdh12 (cadherin 12)
- Cdh13 (cadherin 13)
- Cdh15 (cadherin 15)
- Cdh17 (cadherin 17)
- Cdh18 (cadherin 18)
- Cdh2 (cadherin 2)
- Cdh24 (cadherin 24)
- Cdh3 (cadherin 3)
- Cdh5 (cadherin 5)
- Cdh6 (cadherin 6)
- Cdh7 (cadherin 7)
- Cdh8 (cadherin 8)
- Cdh9 (cadherin 9)
- Csnk2a1 (casein kinase 2 alpha 1)
- Csnk2a2 (casein kinase 2 alpha 2)
- Csnk2b (casein kinase 2 beta)
- Ctbp1 (C-terminal binding protein 1)
- Ctbp2 (C-terminal binding protein 2)
- Ctnnb1 (catenin beta 1)
- Ctnnd1 (catenin delta 1)
- Cts7l2 (cathepsin 7 like 2)
- Ctsb (cathepsin B)
- Ctss (cathepsin S)
- Dad1 (defender against cell death 1)
- Ddost (dolichyl-diphosphooligosaccharide--protein glycosyltransferase non-catalytic subunit)
- Dnm2 (dynamin 2)
- Dnttip1 (deoxynucleotidyltransferase, terminal, interacting protein 1)
- Eed (embryonic ectoderm development)
- ENSRNOG00000062927
- ENSRNOG00000066901
- Eps15 (epidermal growth factor receptor pathway substrate 15)
- Ezh2 (enhancer of zeste 2 polycomb repressive complex 2 subunit)
- Furin (furin (paired basic amino acid cleaving enzyme))
- Ganab (glucosidase II alpha subunit)
- H2ab2 (H2A.B variant histone 2)
- H2ac10 (H2A clustered histone 10)
- H2ac18 (H2A clustered histone 18)
- H2ac4 (H2A clustered histone 4)
- H2aj (H2A.J histone)
- H2ax (H2A.X variant histone)
- H2az2 (H2A.Z variant histone 2)
- H2bc1 (H2B clustered histone 1)
- H2bc12 (H2B clustered histone 12)
- H2bc27 (H2B clustered histone 27)
- H3c15 (H3 clustered histone 15)
- H3f3b (H3.3 histone B)
- H4c1 (H4 clustered histone 1)
- Hdac1 (histone deacetylase 1)
- Hdac2 (histone deacetylase 2)
- Hist1h2bc
- Hist1h2bo (histone cluster 1 H2B family member O)
- Hist1h2bq (histone cluster 1 H2B family member Q)
- Jup (junction plakoglobin)
- Kdm1a (lysine demethylase 1A)
- Kmt5a (lysine methyltransferase 5A)
- Mdm2 (MDM2 proto-oncogene)
- Mogs (mannosyl-oligosaccharide glucosidase)
- Mphosph8 (M-phase phosphoprotein 8)
- Mtbp (MDM2 binding protein)
- Nectin1 (nectin cell adhesion molecule 1)
- Nectin2 (nectin cell adhesion molecule 2)
- Nectin3 (nectin cell adhesion molecule 3)
- Nectin4 (nectin cell adhesion molecule 4)
- Ost4 (oligosaccharyltransferase complex subunit 4, non-catalytic)
- Ostc (oligosaccharyltransferase complex non-catalytic subunit)
- Pcsk6 (proprotein convertase subtilisin/kexin type 6)
- Pcsk7 (proprotein convertase subtilisin/kexin type 7)
- Pip5k1c (phosphatidylinositol-4-phosphate 5-kinase type 1 gamma)
- Pomt1 (protein-O-mannosyltransferase 1)
- Pomt2 (protein-O-mannosyltransferase 2)
- Prkcsh (PRKCSH beta subunit of glucosidase II)
- Psma1 (proteasome 20S subunit alpha 1)
- Psma2 (proteasome 20S subunit alpha 2)
- Psma3 (proteasome 20S subunit alpha 3)
- Psma4 (proteasome 20S subunit alpha 4)
- Psma5 (proteasome 20S subunit alpha 5)
- Psma6 (proteasome 20S subunit alpha 6)
- Psma7 (proteasome 20S subunit alpha 7)
- Psmb1 (proteasome 20S subunit beta 1)
- Psmb2 (proteasome 20S subunit beta 2)
- Psmb3 (proteasome 20S subunit beta 3)
- Psmb4 (proteasome 20S subunit beta 4)
- Psmb5 (proteasome 20S subunit beta 5)
- Psmb6 (proteasome 20S subunit beta 6)
- Psmb6l1 (proteasome 20S subunit beta 6 like 1)
- Psmb7 (proteasome 20S subunit beta 7)
- Psmc1 (proteasome 26S subunit, ATPase 1)
- Psmc2 (proteasome 26S subunit, ATPase 2)
- Psmc3 (proteasome 26S subunit, ATPase 3)
- Psmc4 (proteasome 26S subunit, ATPase 4)
- Psmc5 (proteasome 26S subunit, ATPase 5)
- Psmc6 (proteasome 26S subunit, ATPase 6)
- Psmd1 (proteasome 26S subunit, non-ATPase 1)
- Psmd11 (proteasome 26S subunit, non-ATPase 11)
- Psmd12 (proteasome 26S subunit, non-ATPase 12)
- Psmd13 (proteasome 26S subunit, non-ATPase 13)
- Psmd14 (proteasome 26S subunit, non-ATPase 14)
- Psmd2 (proteasome 26S subunit ubiquitin receptor, non-ATPase 2)
- Psmd3 (proteasome 26S subunit, non-ATPase 3)
- Psmd6 (proteasome 26S subunit, non-ATPase 6)
- Psmd7 (proteasome 26S subunit, non-ATPase 7)
- Psmd8 (proteasome 26S subunit, non-ATPase 8)
- Pvr (PVR cell adhesion molecule)
- Rbbp7 (RB binding protein 7, chromatin remodeling factor)
- Rpn1 (ribophorin I)
- Rpn2 (ribophorin II)
- Rps27a (ribosomal protein S27a)
- Sec11a (SEC11 homolog A, signal peptidase complex subunit)
- Sec11c (SEC11 homolog C, signal peptidase complex subunit)
- Sirt1 (sirtuin 1)
- Smarca4 (SWI/SNF related BAF chromatin remodeling complex subunit ATPase 4)
- Sp1 (Sp1 transcription factor)
- Spcs1 (signal peptidase complex subunit 1)
- Spcs2 (signal peptidase complex subunit 2)
- Spcs3 (signal peptidase complex subunit 3)
- Stt3a (STT3 oligosaccharyltransferase complex catalytic subunit A)
- Suz12 (SUZ12 polycomb repressive complex 2 subunit)
- Tle1 (TLE family member 1, transcriptional corepressor)
- Tmem258b (transmembrane protein 258 B)
- Twist1 (twist family bHLH transcription factor 1)
- Ubb (ubiquitin B)
- Ubbl1 (ubiquitin B like 1)
- Ubc (ubiquitin C)
- Vcl (vinculin)
- Zeb1 (zinc finger E-box binding homeobox 1)
- Zeb2 (zinc finger E-box binding homeobox 2)
- Zmym2 (zinc finger MYM-type containing 2)
